microRNA set: positive regulation of lipoprotein lipase activity (GO:0051006)
Species: Homo sapiens
Database: miEAA, GO Annotations mature

microRNAs (1):
hsa-miR-182-5p
